Organism: Mus musculus
Source: CellMarker 2.0
Tissue: Stomach
Condition: normal

Marker genes (1):
- Dclk1 (doublecortin-like kinase 1): experiment (PMID 20074165)

Cell type: Stomach stem cell, Stomach
Cell Ontology: CL:0000034
Papers: Investigation of doublecortin and calcium/calmodulin-dependent protein kinase-like-1-expressing cells in the mouse stomach. Journal of gastroenterology and hepatology 2010 (PMID 20074165)
